# Multifocal Choroiditis

Organism: Homo sapiens
Source: Rat Genome Database disease ontology annotations
Evidence codes: IAGP association of genotype and phenotype

A multifocal uveitis syndrome involving the RETINAL PIGMENT EPITHELIUM and capillary layer of the CHOROID. It is characterized by chronic UVEITIS and multiple CHOROID lesions referred to as white dots, blurry vision, floaters, sensitivity to light, blind spots, and eye discomfort. (MESH)

Genes annotated directly (1):
- CFH (complement factor H): IAGP PMID:19001225

Shown not to apply (1):
- CFB (complement factor B): no association, IAGP PMID:19001225

Identifier: DOID:9007189
Parent terms: is a choroiditis; is a White Dot Syndromes
